PD092192
Homo sapiens, Probes & Drugs

Targets (4):
- ADRA1A (adrenoceptor alpha 1A): cellular pActivity 9.14
- HTR1A (5-hydroxytryptamine receptor 1A): biochemical pActivity 8.7
- HTR2A (5-hydroxytryptamine receptor 2A): cellular pActivity 9.35
- KCNH2 (potassium voltage-gated channel subfamily H member 2): cellular pActivity 6.86
